MAPK3 (ERK1) activation
Homo sapiens, miEAA, miRPathDB Reactome mature

microRNAs (9):
hsa-miR-107 hsa-miR-223-3p hsa-miR-34a-5p hsa-miR-34b-3p hsa-miR-34c-5p hsa-miR-451a hsa-miR-488-5p hsa-miR-548at-3p hsa-miR-548ay-3p
